Organism: Homo sapiens
Source: Probes & Drugs

Targets (8):
- FTL (ferritin light chain): biochemical pActivity 4.3
- KMT2A (lysine methyltransferase 2A): biochemical pActivity 5.15
- LMNA (lamin A/C): biochemical pActivity 4.65
- MEN1 (menin 1): biochemical pActivity 5.15
- NPSR1 (neuropeptide S receptor 1): biochemical pActivity 5.0
- POLB (DNA polymerase beta): biochemical pActivity 4.05
- SMN1 (survival of motor neuron 1, telomeric): biochemical pActivity 5.4
- TSHR (thyroid stimulating hormone receptor): biochemical pActivity 4.5

Compound: PD231425
